Gene list: GOBP_EPITHELIUM_DEVELOPMENT
Species: Homo sapiens
Database: MSigDB 2026.2.Hs, GO biological process
Description: epithelium development
Exact source: GO:0060429

Members (859):
ABCA12, ABI2, ABL1, ACADVL, ACAT1, ACER1, ACTA2, ACTB, ACTG1, ACTL8, ACVR1, ACVR2B, ACVRL1, ADAM17, ADAM7, ADAM9, ADAMTS12, ADD1, AFDN, AGT, AGTR2, AIRE, AJAP1, AKR1C1, AKR1C2,
AKR1C3, AKT1, AKT2, ALDH1A2, ALDOC, ALOX12, ALOX12B, ALOX15B, ALOXE3, ALX4, AMOTL2, ANKRD24, ANXA1, ANXA4, ANXA7, APCDD1, APELA, APLNR, APOLD1, AQP1, AQP11, AQP3, ARG2, ARHGAP12, ARHGAP24,
ARHGAP35, ARL13B, ARX, ASAH1, ASB2, ASCL1, ASCL3, ASCL4, ASCL5, ATF4, ATOH8, ATP6AP2, ATP7A, BAD, BASP1, BBS4, BBS5, BBS7, BCCIP, BCL10, BCL2, BCR, BDH2, BFSP1, BLTP1,
BMAL1, BMP2, BMP4, BMP5, BMP6, BMP7, BMPER, BMPR2, BRCA2, BRSK1, BRSK2, BSG, BTBD7, BTG1, CALB1, CAMSAP3, CARMIL2, CASP14, CASP3, CASP6, CASR, CAT, CAV1, CBFA2T2, CBR1,
CCDC39, CCDC40, CCDC78, CCDC88C, CCM2, CCNO, CD151, CD24, CD34, CD44, CD63, CDC42, CDH2, CDH3, CDH5, CDHR2, CDK1, CDK6, CDSN, CDX1, CDX2, CEACAM1, CEBPB, CELSR1, CEP152,
CEP290, CEP63, CER1, CERS3, CES1, CFAP100, CHRD, CITED1, CITED2, CLASP1, CLASP2, CLDN1, CLDN19, CLDN3, CLDN4, CLDN5, CLIC4, CLOCK, CLRN2, CNN3, COBL, COL18A1, COL2A1, COL4A1, COL5A1,
COPS3, CPS1, CPT1A, CRB2, CRLF1, CRYGD, CSF1R, CSNK2B, CSTA, CTNNB1, CTNND1, CTSB, CTSH, CTSZ, CUL3, CXCL10, CYP1A1, CYP27B1, CYSRT1, DAB2, DACT1, DACT2, DAG1, DCHS2, DDR1,
DEAF1, DEUP1, DHRS9, DLC1, DLL1, DLL4, DLX3, DMBT1, DMRT1, DNAAF1, DNAAF19, DNPH1, DSC1, DSG1, DSG2, DSP, DSPP, DUSP10, DVL1, DVL2, E2F4, E2F7, E2F8, ECE1, EDF1,
EDN1, EDNRA, EFNA5, EGF, EHF, ELOVL1, ENAM, ENG, EPCAM, EPHA2, EPPK1, ERBB4, ERBIN, ERCC2, ERCC3, EREG, ERRFI1, ESRP1, ETV4, EVPL, EXPH5, EXTL3, EZR, F11R, F2RL1,
FA2H, FAT4, FBN1, FER, FERMT1, FERMT2, FGF1, FGF10, FGF2, FGF7, FGF8, FGFR2, FIGNL2, FLG, FLG2, FLNA, FLRT3, FN3K, FOLR1, FOXB1, FOXC1, FOXC2, FOXD1, FOXE1, FOXE3,
FOXH1, FOXI3, FOXJ1, FOXJ2, FOXN1, FOXN4, FOXP1, FOXP3, FRZB, FST, FSTL1, FUZ, FZD3, FZD7, GAL, GATA1, GATA3, GATA4, GATA5, GATA6, GBA1, GDF2, GDF3, GDNF, GJA1,
GJA5, GLI1, GLI2, GNAS, GPC3, GPR161, GPX1, GREB1, GREB1L, GREM1, GRHL2, GRHL3, GRXCR1, GSK3A, GSK3B, GSTA1, GSTA2, GSTK1, GSTM3, HAND1, HBEGF, HDAC1, HDAC2, HDAC3, HES1,
HES5, HEY1, HEY2, HEYL, HGF, HNF1B, HNRNPH3, HOXA11, HOXA7, HOXB7, HOXD11, HPSE, HRNR, HS3ST3A1, HS3ST3B1, HSF4, HTN1, ICAM1, ID2, IFNG, IFT122, IFT22, IFT27, IFT54, IHH,
IKBKB, IL13, IL17A, IL18, IL1B, IL20, IL6ST, INHBA, INSM1, INTU, IPO7, IQGAP1, IRF6, IRX1, IRX2, IRX3, ITGA2, ITGA5, ITGAV, ITGAX, ITGB1, ITGB3, ITGB5, IVL, JAG1,
JAG2, JAK2, KANK2, KAT5, KCNQ1, KCTD10, KDF1, KDM2B, KDM5B, KDM6B, KDR, KIF26B, KLF15, KLF4, KLF7, KLHL3, KLK14, KLK5, KRIT1, KRT1, KRT10, KRT12, KRT13, KRT14, KRT15,
KRT16, KRT17, KRT19, KRT2, KRT20, KRT23, KRT24, KRT25, KRT26, KRT27, KRT28, KRT3, KRT31, KRT32, KRT33A, KRT33B, KRT34, KRT35, KRT36, KRT37, KRT38, KRT39, KRT4, KRT40, KRT5,
KRT6A, KRT6B, KRT6C, KRT7, KRT71, KRT72, KRT73, KRT74, KRT75, KRT76, KRT77, KRT78, KRT79, KRT8, KRT80, KRT81, KRT82, KRT83, KRT84, KRT85, KRT86, KRT9, KRTAP6-1, KRTAP6-2, KRTAP6-3,
LATS1, LBH, LBX2, LCN2, LEF1, LFNG, LGALS3, LGR4, LHX1, LIF, LIN7C, LIPK, LIPM, LIPN, LMO4, LORICRIN, LOXL3, LRG1, LRP2, LSR, LTA4H, LUZP1, MACROH2A1, MACROH2A2, MAF,
MAFB, MAFF, MAFG, MAGED1, MAGI1, MAGI2, MANSC4, MAP1B, MARCKS, MARVELD2, MCIDAS, MDK, MED1, MEF2C, MEGF8, MEOX1, MEOX2, MESP1, MESP2, MET, MFSD2A, MICAL2, MIR1-1, MIR10A, MIR125B1,
MIR150, MIR15B, MIR16-1, MIR181A2, MIR181B1, MIR18B, MIR199B, MIR200C, MIR204, MIR21, MIR221, MIR29B1, MIR302A, MIR34A, MIR495, MIR518B, MIR541, MIR99B, MKKS, MKS1, MMP12, MMP2, MMP9, MMRN2, MNX1,
MRTFA, MSI1, MSN, MSX1, MTHFD1, MTHFD1L, MTHFR, MTOR, MTSS1, MYADM, MYC, MYO1E, MYO3B, MYO6, MYO9A, NCOA3, NDRG4, NEUROD1, NEUROG3, NF2, NFE2L1, NFIB, NFKBIZ, NHERF1, NKD1,
NKX2-1, NKX2-5, NKX2-6, NKX3-1, NKX6-1, NME2, NOG, NOTCH1, NOTCH2, NOTCH4, NPHP3, NPHS1, NPHS2, NPNT, NPPC, NPR2, NPY, NR2F2, NR5A2, NRARP, NRBP1, NRG1, NRP1, NSUN2, NTF4,
NTRK1, NUMA1, OPHN1, OPN3, OSR1, OVOL1, OVOL2, OVOL3, PAFAH1B1, PAK1, PALS1, PAX2, PAX4, PAX6, PAX8, PCK1, PCK2, PCNA, PDCD10, PDE2A, PDE4D, PDGFA, PDGFB, PDPK1, PDPN,
PDX1, PDZD7, PECAM1, PERCC1, PERP, PGK1, PHACTR4, PHLDB2, PI3, PIH1D1, PIK3CD, PIP5K1A, PITX2, PKD1, PKD2, PKHD1, PKP1, PKP3, PLA2G10, PLAAT1, PLAAT3, PLCB1, PLEC, PLET1, PLK4,
PLS1, PLXNA2, PLXNA4, PLXNB2, PODXL, POF1B, POU2F3, POU3F3, PPARG, PPP1R16B, PPP2R3A, PPP3CA, PRICKLE1, PRKCH, PRKD2, PRKX, PROC, PROM1, PROX1, PROX2, PTCH1, PTEN, PTER, PTK6, PTPRO,
PYY, RAB10, RAB13, RAB25, RALA, RAP1A, RAP1B, RAP1BL, RAP2C, RAPGEF1, RAPGEF2, RAPGEF3, RARA, RASIP1, RBPJ, RCN3, RDX, REG3A, REG3G, REST, RFX3, RFX6, RHBDF2, RHCG, RHEB,
RHOA, RHOB, RHOC, RILPL1, RILPL2, RIPK4, RIPPLY1, RIPPLY2, RNF207, ROBO1, ROBO2, ROBO4, ROCK1, ROCK2, ROS1, RPTOR, RREB1, RTN4, RYR2, S100A7, S1PR1, S1PR2, S1PR3, SALL1, SAPCD2,
SCEL, SCRIB, SCUBE1, SCX, SDC4, SEMA3C, SEMA3E, SEMA4C, SERPINE1, SETDB2, SETSIP, SFN, SFRP1, SFRP2, SFRP4, SGPP1, SH3BP1, SHH, SHOC2, SIM1, SIPA1L3, SIRT6, SIX1, SIX2, SIX3,
SIX4, SKI, SLC22A1, SLC22A6, SLC39A12, SLC39A2, SLC39A7, SLC44A4, SLC4A7, SLC9A2, SLIT2, SMAD1, SMAD2, SMAD3, SMAD4, SMAD5, SMAD6, SMAD7, SMO, SNAI2, SOD1, SOX10, SOX11, SOX17, SOX18,
SOX4, SOX8, SOX9, SPINK5, SPINT1, SPINT2, SPRED1, SPRED2, SPRED3, SPRR1A, SPRR1B, SPRR2B, SPRR2E, SPRR2F, SPRR2G, SPRR3, SPRR5, SPRY1, SPRY2, SPTBN4, SRC, SRF, SRSF6, SSBP3, ST14,
STARD13, STAT1, STC1, STIL, STOX1, STRA6, STRC, STX2, SULF1, SULT1B1, SULT2B1, SYNE4, TACSTD2, TAF10, TAGLN, TAGLN2, TBC1D32, TBX1, TBX18, TBX2, TBX20, TBX5, TBXT, TCAP, TCF21,
TDRD7, TFAP2A, TFAP2B, TGFB1, TGFB2, TGFBR2, TGM1, TGM3, TIE1, TIMELESS, TJP1, TJP2, TJP3, TLR9, TMEFF2, TMEM100, TMEM107, TMEM132E, TMEM59L, TMEM79, TMOD1, TNC, TNF, TNFRSF1A, TOLLIP,
TOR1A, TP63, TP73, TPP1, TPRN, TRADD, TRAF6, TRIM16, TRIM71, TSC2, TST, TUBB, TXNIP, UGCG, UMOD, UPK1A, UPK1B, UPK2, UPK3A, USH1C, USH2A, VANGL2, VASP, VCL, VDAC1,
VDR, VEGFA, VEZF1, VIL1, VSIG1, WDPCP, WDR1, WFDC2, WHRN, WNK4, WNT1, WNT10A, WNT11, WNT16, WNT2, WNT3, WNT3A, WNT4, WNT5A, WNT5B, WNT7A, WNT7B, WT1, YAP1, ZBED2,
ZDHHC21, ZDHHC7, ZEB1, ZFP36, ZFP36L1, ZIC3, ZNF358, ZNF703, ZNF800
